regulation of release of sequestered calcium ion into cytosol (GO:0051279)
Rattus norvegicus, miEAA, GO Annotations indirect mature

microRNAs (1):
rno-let-7d-5p
